Organism: Mus musculus (genes given as human orthologs)
Source: Harmonizome dataset Allen Brain Atlas Adult Mouse Brain Tissue Gene Expression Profiles
Set type: tissue
Association: gene-tissue associations by differential expression of gene across tissues
Measurement: gene expression by in situ hybridization

High expression (49):
PTGER2, C1QB, SLC6A2, S100A9, TSHR, CDC6, FEN1, TFF3, RNF152, PAFAH1B3, REG3A, SLC17A8, TUFM, DBH, FGD5, TPH2, PLCXD3, SPTLC3, MAOA, SPX, SPSB2, ANKK1, TWIST2, ALDH1A1, ARMCX6,
RRAGA, TONSL, OR4Q3, CHRNA5, LRRC69, SLC22A3, GJD3, TTC23L, ITPKC, SEC24A, UMOD, KRT4, RNF111, VIPR2, NPAS1, PRDX2, PPARGC1A, CCL28, PAX7, EMX2, EGFLAM, SLC6A4, SPAG4, EYA3

Low expression (106):
CLEC4A, TEX28, UNC93A, DYTN, MMP21, NRTN, CCDC175, RGS9BP, CCDC122, UBA1, CPA3, MAP3K10, IZUMO1R, HSCB, RCCD1, PBX1, ADRA2B, FAM162B, LIMK1, OXT, SLC12A1, PTGES3L, ADAMTS15, CYSLTR2, OR7C1,
LYPD8, SLCO1B3, WNT10A, GABRR1, SRPK3, SLC22A16, GNG10, PDCD1LG2, SLURP1, PRELID2, RAB3D, LHX6, IL22RA1, OXNAD1, EOMES, CCDC57, RBM44, LOC101929327, SLC2A9, IL18RAP, HUS1B, VANGL1, GFER, RAMP1, RFX6,
SLC17A4, PCDH8, AWAT1, GPR35, ZNF608, UGT2B7, C5, ZNF580, C9orf40, SLC37A1, LHX2, CLEC4G, SAPCD2, C1orf210, HOXB3, GNRH1, TAS2R10, SPZ1, CFAP96, GPR33, OSMR, FOXA3, ADAMDEC1, CYTIP, TNNT2,
CIB4, CBR4, GPRC5A, DNAJC16, CUZD1, CDON, ANTXRL, NDC80, DPEP2, TFPI2, C16orf95, PGM5, DBX2, CEP112, FDXR, ZNF605, MS4A2, TSGA13, MTR, PHETA2, TRPM1, AMBP, PLCB2, NETO2, RWDD3,
MED9, TRIM6, ALPK1, TAF12, STARD8, MMP27

Gene list: r1 basal plate
